Disease: Charcot-Marie-Tooth disease intermediate type
Species: Homo sapiens
Database: Rat Genome Database disease ontology annotations
Description: A Charcot-Marie-Tooth disease characterized by motor conduction velocities above and below 38 m/s.
Identifier: DOID:0050543
Synonyms: Charcot-Marie-Tooth, intermediate
Parent terms: is a Charcot-Marie-Tooth disease
Child terms with annotated genes: Charcot-Marie-Tooth disease dominant intermediate G (1); Charcot-Marie-Tooth disease dominant intermediate B (3); Charcot-Marie-Tooth disease recessive intermediate C (1); Charcot-Marie-Tooth disease dominant intermediate C (2); Charcot-Marie-Tooth disease dominant intermediate D (1); Charcot-Marie-Tooth disease recessive intermediate A (4); Charcot-Marie-Tooth disease dominant intermediate A (1); Charcot-Marie-Tooth disease recessive intermediate D (1); Charcot-Marie-Tooth disease recessive intermediate B (1); Charcot-Marie-Tooth disease dominant intermediate E (1); Charcot-Marie-Tooth disease dominant intermediate F (1); Charcot-Marie-Tooth Disease, Dominant Intermediate 3 (1); Charcot-Marie-Tooth Disease, Dominant Intermediate 1 (1)
Evidence codes: IAGP association of genotype and phenotype; ISS sequence or structural similarity

Genes annotated directly (2):
- SH3TC2 (SH3 domain and tetratricopeptide repeats 2): IAGP from ClinVar
- CFAP276 (cilia and flagella associated protein 276): ISS from MouseDO

Further genes annotated to more specific terms (17):
BICD2, COL5A1, COX6A1, DNM2, GBF1, GDAP1, GNB4, INF2, KARS1, LOC101448202, LOC126805688, MFN2, MPZ, NEFL, PLEKHG5, SCN9A, YARS1
